Gene set: GOCC_HETEROCHROMATIN
Species: Homo sapiens
Database: MSigDB 2026.2.Hs, GO cellular component
Description: heterochromatin
Exact source: GO:0000792

Members (90):
ANAPC7 ASB7 ATRX BAZ1A BAZ1B BAZ2A BEND3 BMI1 CBX1 CBX2 CBX3 CBX5 CBX6 CBX8 CDKN2A CENPA CENPB CENPC CFDP1 CHD5 CHRAC1 CNOT12 DDX6 DNMT1 DNMT3A
DNMT3L EED EME1 ESCO2 EZH1 EZH2 FLYWCH1 FOXC1 G2E3 H1-2 H1-3 H1-4 H1-5 H2AZ1 H3-4 HDAC1 HELLS HMGA1 HMGA2 IKZF1 INCENP KDM4A KDM4C KDM4D KMT5C
LRWD1 MACROH2A1 MBD2 MBD3 MECP2 MORC2 MPHOSPH8 NCAPD3 NOP53 ORC2 PHC1 PPHLN1 PSIP1 RING1 RNF2 RRP1B RRP8 SALL1 SALL4 SATB1 SIRT1 SIRT2 SIRT6 SMARCA5 SMARCAD1
SNAI1 SUV39H1 SUV39H2 SUZ12 TASOR TCP1 TOP2B TRIM28 UBA1 UHRF1 UHRF2 WDR76 ZBTB18 ZNF512 ZNF618
